GO term: peptidyl-cysteine S-nitrosylase activity
Species: Canis lupus familiaris
Database: Gene Ontology annotations
Description: Catalysis of the transfer of a nitric oxide (NO) group to a sulphur atom within a cysteine residue of a protein.
Identifier: GO:0035605
Synonyms: S-nitrosylase activity
Parent terms: is a transferase activity, transferring nitrogenous groups; is a catalytic activity, acting on a protein
Aspect: molecular function
Evidence codes: IEA electronic annotation; ISS sequence or structural similarity

Genes annotated directly (3):
- BLVRB (biliverdin reductase B): enables, IEA
- GAPDH (glyceraldehyde-3-phosphate dehydrogenase): enables, ISS; IEA
- NOS1 (nitric oxide synthase 1): enables, IEA
